Set: Gene Silencing by RNA
Species: Homo sapiens
Database: Harmonizome dataset Reactome Pathways 2024
Description: Any process in which RNA molecules inactivate expression of target genes. (Gene Ontology, GO_0031047)
Link: https://reactome.org/PathwayBrowser/#/R-HSA-211000
Set type: pathway
Association: protein-pathway associations from curated pathways
Measurement: association by literature curation

Genes (107):
TDRD12 PIWIL4 NUP54 POM121C HSP90AA1 SEH1L H2BC15 RAN TPR ELAC2 TNRC6C TNRC6A H2AB1 H2BC26 IPO8 ANG H2BC12 POLR2J POLR2I TDRD9 H2AX NDC1 POLR2G POLR2H H4C1
H2AC20 H2AC7 DROSHA H2BC11 PLD6 POLR2D NUP210 H2AC6 H2AJ PRKRA FKBP6 H2BC13 NUP42 HENMT1 MOV10L1 NUP85 DICER1 H2AZ2 H2BC1 NUP188 NUP37 NUP133 H2BC5 H3-3A MAEL
RAE1 NUP153 POM121 NUP93 NUP88 POLR2F NUP160 AGO3 H2BC17 TNRC6B TSN NUP107 H2AC4 POLR2L AGO2 H3C8 MYBL1 POLR2C H2BC12L AAAS H2AC14 PIWIL1 TARBP2 RANBP2 H2BC3
AGO4 POLR2K H3C15 TSNAX POLR2B H2BC21 NUP58 NUP214 SEC13 DDX4 H2AC18 TDRKH NUP35 NUP98 H2BC4 TDRD1 POLR2E PIWIL2 DGCR8 NUP43 H2BC14 NUP50 NUP62 AGO1 NUP155
NUP205 XPO5 H2BC9 ASZ1 TDRD6 POLR2A BCDIN3D
